Organism: Mus musculus
Source: CellMarker 2.0
Tissue: Brain
Condition: normal

Marker genes (23):
- Fam43a (family with sequence similarity 43, member A): single-cell sequencing (PMID 28942923)
- Hadhb (hydroxyacyl-CoA dehydrogenase trifunctional multienzyme complex subunit beta): single-cell sequencing (PMID 28942923)
- Vamp1 (vesicle-associated membrane protein 1): single-cell sequencing (PMID 28942923)
- Slit3 (slit guidance ligand 3): single-cell sequencing (PMID 28942923)
- Syt2 (synaptotagmin II): single-cell sequencing (PMID 28942923)
- Nxph2 (neurexophilin 2): single-cell sequencing (PMID 28942923)
- Dipk2a (divergent protein kinase domain 2A): reported as 1190002N15Rik; single-cell sequencing (PMID 28942923)
- St6galnac5 (ST6 (alpha-N-acetyl-neuraminyl-2,3-beta-galactosyl-1,3)-N-acetylgalactosaminide alpha-2,6-sialyltransferase 5): single-cell sequencing (PMID 28942923)
- Kcnj9 (potassium inwardly-rectifying channel, subfamily J, member 9): single-cell sequencing (PMID 28942923)
- Etv6 (ets variant 6): single-cell sequencing (PMID 28942923)
- Prss23 (serine protease 23): single-cell sequencing (PMID 28942923)
- Cartpt (CART prepropeptide): single-cell sequencing (PMID 28942923)
- Hapln4 (hyaluronan and proteoglycan link protein 4): single-cell sequencing (PMID 28942923)
- Mitf (melanogenesis associated transcription factor): single-cell sequencing (PMID 28942923)
- Iqgap2 (IQ motif containing GTPase activating protein 2): single-cell sequencing (PMID 28942923)
- Nog (noggin): single-cell sequencing (PMID 28942923)
- Esrrg (estrogen-related receptor gamma): single-cell sequencing (PMID 28942923)
- Cox6a2 (cytochrome c oxidase subunit 6A2): single-cell sequencing (PMID 28942923)
- Tac1 (tachykinin 1): single-cell sequencing (PMID 28942923)
- Slit2 (slit guidance ligand 2): single-cell sequencing (PMID 28942923)
- Eif5a2 (eukaryotic translation initiation factor 5A2): single-cell sequencing (PMID 28942923)
- Nefh (neurofilament, heavy polypeptide): single-cell sequencing (PMID 28942923)
- Moxd1 (monooxygenase, DBH-like 1): single-cell sequencing (PMID 28942923)

Cell type: Basket cell, Brain
Cell Ontology: CL:0000118
Papers: Transcriptional Architecture of Synaptic Communication Delineates GABAergic Neuron Identity. Cell 2017 (PMID 28942923)
